Keratosis
Homo sapiens, DisGeNET, all sources

UMLS: C0022593
Class: Disease or Syndrome

Score 0.3 or more (5):
- TP53 (tumor protein p53)
- CAT (catalase)
- MPO (myeloperoxidase)
- NFE2L2 (NFE2 like bZIP transcription factor 2)
- KEAP1 (kelch like ECH associated protein 1)

Score below 0.1, mostly text-mined (38):
BRAF, PIK3CA, CDKN2A, GSTM1, H3P10, APEX1, CCND1, BCL2, CAST, CDKN2B, CTSC, EGFR, FGFR3, GSTM2, H2AX, HRAS, KRT6A, MMP12, NOTCH1, OGG1, CLDN11, RPE65, SDHD, STK11, TRPC1,
UVRAG, VDR, XRCC1, TP63, SPTLC1, MRPL28, SUB1, CKAP4, HPGDS, NXT1, POMP, SLURP1, H3P9
